PMC2848030 F6
Homo sapiens, Enrichr library PFOCR Pathways 2023

Study: PMC2848030
Set type: genes read from a pathway figure of a published paper
Resource: https://pfocr.wikipathways.org/

Genes (9):
- EGF (epidermal growth factor)
- IL6 (interleukin 6)
- NCAM1 (neural cell adhesion molecule 1)
- OAS1 (2'-5'-oligoadenylate synthetase 1)
- OAS1A
- OAS1G
- OAS2 (2'-5'-oligoadenylate synthetase 2)
- STAT1 (signal transducer and activator of transcription 1)
- STAT2 (signal transducer and activator of transcription 2)
